# inositol phosphate biosynthetic process

Organism: Danio rerio
Source: Gene Ontology annotations
Aspect: biological process
Evidence codes: IBA biological aspect of ancestor; IEA electronic annotation

The chemical reactions and pathways resulting in the formation of an inositol phosphate, 1,2,3,4,5,6-cyclohexanehexol, with one or more phosphate groups attached.

Genes annotated directly (5):
- si:ch73-22a13.3 (si:ch73-22a13.3): involved in, IEA
- ippk (inositol-pentakisphosphate 2-kinase): involved in, IBA
- ppip5k2 (diphosphoinositol pentakisphosphate kinase 2): involved in, IBA
- ipmka (inositol polyphosphate multikinase a): involved in, IEA
- itpkca (inositol-trisphosphate 3-kinase Ca): involved in, IEA

Genes annotated directly: involved in, IEA; IBA (4):
itpkb, itpkcb, itpka, ip6k1

Identifier: GO:0032958
Synonyms: inositol phosphate anabolism; inositol phosphate biosynthesis; inositol phosphate formation; inositol phosphate synthesis
Parent terms: is a inositol phosphate metabolic process; is a polyol biosynthetic process; is a organophosphate biosynthetic process
